# acute inflammatory response

Organism: Sus scrofa
Source: Gene Ontology annotations
Aspect: biological process
Evidence codes: IBA biological aspect of ancestor; IEA electronic annotation

Inflammation which comprises a rapid, short-lived, relatively uniform response to acute injury or antigenic challenge and is characterized by accumulations of fluid, plasma proteins, and granulocytic leukocytes. An acute inflammatory response occurs within a matter of minutes or hours, and either resolves within a few days or becomes a chronic inflammatory response.

Genes annotated directly (1):
- NLRP6 (NLR family pyrin domain containing 6): involved in, IBA

Genes annotated directly: involved in, IEA (4):
ORM1, SCN11A, SOD3, VNN1

Further genes annotated to more specific terms (30):
A0A287AKL0 A0A8W4FJ20 AHSG APCS CD6 CTNNBIP1 ELANE F12 F3 FCER1A FCGR1A FCGR3A IL1B INS ITIH1 ITIH2 ITIH3 ITIH4 ITIH5 LBP LOC110255300 LOC110258578 LOC110258579 LOC110260307 LOC396842
NPFF SAA2 SAA3 SAA4 SIGIRR

Identifier: GO:0002526
Parent terms: is a inflammatory response
Child terms with annotated genes: kinin cascade (1); acute inflammatory response to antigenic stimulus (7); regulation of vascular permeability involved in acute inflammatory response (1); activation of plasma proteins involved in acute inflammatory response (1); activation of blood coagulation via clotting cascade (1); acute-phase response (20)
